# enrichment culture

Organism: Homo sapiens
Source: Harmonizome dataset TISSUES Text-mining Tissue Protein Expression Evidence Scores
Set type: tissue
Association: protein-tissue associations from automated text-mining of biomedical literature
Measurement: association by text-mining

An enrichment culture is a medium with specific and known qualities that favors the growth of a particular microorganism. The enrichment cultures environment will support the growth of a selected microorganism, while inhibiting the growth of others. (BRENDA Tissue and Enzyme Source Ontology, BTO_0003810)

Genes (145):
UQCC4, STX2, ST8SIA2, USP9X, INF2, SCRN3, MED7, VPS26C, DIABLO, STX1A, MTHFD1L, ZFPL1, SDR9C7, NIT2, FES, FUCA1, DEDD, TNRC6A, ABHD2, FBRS, CFB, TMEM131, CTDSP2, ALG1, CLEC3A,
OTUB1, CCDC85B, CTDSPL, CPE, CLEC2B, CLEC10A, CEACAM3, ABHD14A, KRT86, FTSJ1, CAT, TCOF1, SRSF2, LIN9, RFK, FEN1, ZFYVE1, CD2BP2, RHAG, PYM1, AURKC, NOC2L, GP1BA, TMEM11, PPP1R17,
OPLAH, NDUFA5, MFAP2, DHPS, ATG4C, TBP, HGD, NME1-NME2, ALLC, CDT1, UBTF, EXO1, RHOD, CNOT2, NMS, CBS, RNF112, DVL2, MRPL58, ACO2, ARHGEF7, NME2, SHKBP1, FLAD1, ERF,
ESD, NIT1, GML, NBPF8, RHD, NDUFB9, SPINT1, ALDH5A1, PKM, RRM2, PRB3, CSN1S1, SEMA6C, GRIK4, SLURP1, PDS5B, KCNK2, PAK5, EMP1, AK1, MANBA, NDN, RAG1, PRM1, CA8,
TIPARP, SUMF2, LPP, ASNS, JMJD6, TST, TRH, BDKRB1, TNFRSF11A, MSMB, CDH11, ANO1, CA2, MCRIP2, BBOX1, PRODH, CES1, PANX1, GP6, EPHB2, PORCN, ACLY, DHDH, FAM131C, POLI,
NBPF10, RB1, GFER, PAK6, IRF6, MUC5B, OGDH, MMP11, XDH, GSS, ABCC4, PHB2, SMARCA4, IVD, ITGA2, MMP10, TES, MGAM, GNAS, PIDD1
